# negative regulation of osteoclast differentiation

Organism: Homo sapiens
Source: Harmonizome dataset GO Biological Process Annotations 2025
Set type: biological process
Association: gene-biological process associations from curated gene annotations
Measurement: association by literature curation

Any process that stops, prevents, or reduces the frequency, rate or extent of osteoclast differentiation. (Gene Ontology, GO_0045671)

Genes (24):
CALCA CARTPT CCL3 ERFE FBN1 FBXW7 FSTL3 GPR137 GPR137B GPR55 IL4 LILRA6 LILRB1 LILRB4 LRRC17 LTF MAFB TCTA TLR3 TLR4 TMEM178A TNFAIP6 TNFRSF11B ZNF675

Link: http://amigo.geneontology.org/amigo/term/GO:0045671
